Organism: Homo sapiens
Source: DisGeNET, all sources
Class: Neoplastic Process

Score 0.3 or more (3):
TP53, CDKN2A, WNT7A

Score below 0.1, mostly text-mined (57):
- CD274 (CD274 molecule)
- ALAD (aminolevulinate dehydratase)
- APC (APC regulator of Wnt signaling pathway)
- XIAP (X-linked inhibitor of apoptosis)
- AR (androgen receptor)
- ARHGDIB (Rho GDP dissociation inhibitor beta)
- ARR3 (arrestin 3)
- BCL2 (BCL2 apoptosis regulator)
- CA9 (carbonic anhydrase 9)
- CASR (calcium sensing receptor)
- CD44 (CD44 molecule (IN blood group))
- CSF2 (colony stimulating factor 2)
- CXADR (CXADR cell adhesion molecule)
- CYP3A5 (cytochrome P450 family 3 subfamily A member 5)
- DDT (D-dopachrome tautomerase)
- DNMT1 (DNA methyltransferase 1)
- EGFR (epidermal growth factor receptor)
- F2 (coagulation factor II, thrombin)
- GSTP1 (glutathione S-transferase pi 1)
- MGMT (O-6-methylguanine-DNA methyltransferase)
- MRC1 (mannose receptor C-type 1)
- MT-CO2 (mitochondrially encoded cytochrome c oxidase II)
- MYCL (MYCL proto-oncogene, bHLH transcription factor)
- ABCB1 (ATP binding cassette subfamily B member 1)
- PRKAR1A (protein kinase cAMP-dependent type I regulatory subunit alpha)
- PTGS2 (prostaglandin-endoperoxide synthase 2)
- SGTA (small glutamine rich tetratricopeptide repeat co-chaperone alpha)
- SPG7 (SPG7 matrix AAA peptidase subunit, paraplegin)
- SULT1A1 (sulfotransferase family 1A member 1)
- TERT (telomerase reverse transcriptase)
- TIMP3 (TIMP metallopeptidase inhibitor 3)
- TNF (tumor necrosis factor)
- VWF (von Willebrand factor)
- USP7 (ubiquitin specific peptidase 7)
- FZD4 (frizzled class receptor 4)
- ADAM15 (ADAM metallopeptidase domain 15)
- ROCK2 (Rho associated coiled-coil containing protein kinase 2)
- NR1I3 (nuclear receptor subfamily 1 group I member 3)
- TRIM13 (tripartite motif containing 13)
- POSTN (periostin)
- TBC1D9 (TBC1 domain family member 9)
- LPAR3 (lysophosphatidic acid receptor 3)
- UHRF1 (ubiquitin like with PHD and ring finger domains 1)
- XAF1 (XIAP associated factor 1)
- LGR6 (leucine rich repeat containing G protein-coupled receptor 6)
- TET1 (tet methylcytosine dioxygenase 1)
- MRGPRX3 (MAS related GPR family member X3)
- MRGPRX4 (MAS related GPR family member X4)
- GPR151 (G protein-coupled receptor 151)
- OXER1 (oxoeicosanoid receptor 1)
- GPRC6A (G protein-coupled receptor class C group 6 member A)
- MRGPRX1 (MAS related GPR family member X1)
- VN1R17P (vomeronasal 1 receptor 17 pseudogene)
- GPR166P (G protein-coupled receptor 166, pseudogene)
- CXADRP1 (CXADR pseudogene 1)
- MTCO2P12 (MT-CO2 pseudogene 12)
- LOC110806263

Disease: Genitourinary Cancer
UMLS: C0751569
